Organism: Mus musculus
Source: Rat Genome Database disease ontology annotations
Evidence codes: IAGP association of genotype and phenotype; IMP mutant phenotype; ISO sequence orthology

Genes annotated directly (1):
- Pex7 (peroxisomal biogenesis factor 7): IAGP from MouseDO; IMP PMID:12915479; ISO from OMIM; 2 more

Disease: rhizomelic chondrodysplasia punctata type 1
A rhizomelic chondrodysplasia punctata that has material basis in autosomal recessive inheritance of homozygous or compound heterozygous mutation in the PEX7 gene on chromosome 6q23.3.
Identifier: DOID:0110851
Synonyms: CDPR; Chondrodystrophia calcificans punctata; PBD9; Peroxisome Biogenesis Disorder 9; RCDP1
Parent terms: is a rhizomelic chondrodysplasia punctata
